Organism: Homo sapiens
Source: ChEA3 tissue library, fibroblast
Content: genes co-expressed with the factor in samples of this tissue

Co-expressed genes (300):
WDFY3, UTRN, BLTP1, UBR5, MED13, ANKRD17, BIRC6, LRBA, DMXL1, TNKS, SPTBN1, CEP350, PHF3, MYCBP2, TCF20, HECTD1, ZFYVE9, ZDBF2, PCNX1, DICER1, ATF7IP, ROBO1, AFF4, SPG11, HECTD4,
ZNF609, BRAF, HERC1, FAT4, TAOK1, USP24, NSD1, HIPK1, SBF2, PTPN13, MIA3, ZZEF1, CHD6, FAT1, NF1, CHD8, NBAS, SYNE1, ANK2, JMY, MACF1, AKAP11, RALGAPA1, SETX, MPDZ,
HUWE1, SECISBP2L, RANBP2, ALMS1, SCAF8, DDX17, UBR4, PSD3, ARFGEF1, KIF1B, EP300, VPS13D, ARHGAP5, CLASP1, DST, EXOC6B, PRR14L, ARHGAP35, EIF4B, MTOR, FEM1B, HIPK3, MIB1, PUM1, ASH1L,
OGA, KMT2A, ARHGAP21, VPS13C, SPTAN1, TNKS2, DDX6, XPR1, ZBTB10, GSK3B, DYNC1H1, DIP2B, RP11-373N22.4, MED13L, KMT2C, TMTC2, SMAD4, ZNF532, PEAK1, KDM5B, AP000769.1, WNK1, SP3, ERCC6L2, ATG2B,
USP9X, ELOCP30, PTPRS, RORA, SIK3, TRIP12, ADGRL2, TRPS1, BTAF1, USP25, TP53BP1, ARHGEF12, ZMYM4, NUFIP2, APC, STRN, REV3L, RFX7, SPDEF, ATM, TJP1, NBEA, BRWD1, LAMA4, DOCK1,
TNRC6A, CDK12, ARHGAP32, RNF169, NR2C2, HIVEP2, YTHDC2, AP1G1, CLASP2, MATR3, EXOC4, TRAPPC8, SMCR8, AFF1, EIF4G3, MYO1B, GSTM2P1, LRP6, DYRK2, SCN8A, USP32, LNPEP, KDM7A, DYRK1A, CNOT1,
RP11-184B22.2, HTT, SF3B1, SMG1, ACAP2, EIF4EBP2, RALGAPB, ARHGEF11, ACACA, JMJD1C, ZBTB4, KIDINS220, CHD4, HELZ, PANK3, RASAL2, BPTF, FAT3, GTF2I, DCLK1, RP11-166O4.4, MON2, AC005154.8, MGA, ZC3H11A,
PIKFYVE, NBR1, ZMYM2, GOLGB1, MEX3C, RAPGEF2, FNBP1L, FOXN3, PCM1, CASK, PIP4K2B, HERC2, CHD2, CLTC, PIK3R1, PARG, SESN3, BDP1, RLF, TOP2B, PIK3C2A, BMF, ATRN, SEPTIN3, CDR1,
CACHD1, LATS1, CSDE1, AMBRA1, RLIM, SLMAP, SH3D19, PRRC2C, GIGYF2, NCKAP1, ATP9A, YTHDC1, NCOA3, ZNF462, KIF13A, LMTK2, CAPRIN1, TET2, STAT4, ZBTB37, USP34, NOTCH2, RBM12B, FBXW11, POU2F1,
ZFYVE26, RNF213, UBE4B, TLK2, EPC2, PDE4DIP, ATP11B, GASK1B, ZNF776, SPAG9, DNAH1, GRK3, PTPRG, TASOR2, TPR, VCAN, POGZ, PPM1L, TEAD1, KDM2A, SMG1P3, MYSM1, IRX6, RMND5A, NHS,
NRXN2, CSRNP3, RAD23B, SLC38A1, AKT3, EFR3A, AGO2, CERS6, ZNF460, NCOA1, PHLPP1, ASXL2, DDR2, BMP3, CAMSAP2, SETD2, ZMAT3, ADGRL1, WAC, TMOD2, KMT5B, ANAPC1, ALS2, TBC1D16, CNTN3,
RC3H2, RP5-1158E12.2, RB1CC1, DOCK7, JAK1, ZNF608, ZBED6, ICE1, ADAR, MYO5A, GABRB2, PTBP3, WDR26, EPS15, ASAP3, CLCN3, ARHGAP12, PHF14, PRKDC, SP1, FAM168A, TEF, MED12, SMCHD1, SMAD5

Transcription factor: NCOA2 (nuclear receptor coactivator 2)
